phosphatidylinositol bisphosphate phosphatase activity
Rattus norvegicus, Gene Ontology annotations

Catalysis of the reaction: 1-phosphatidyl-1D-myo-inositol bisphosphate + H2O = phosphatidylinositol phosphate + phosphate.

Identifier: GO:0034593
Synonyms: phosphatidyl-inositol-bisphosphate phosphatase activity
Parent terms: is a phosphatidylinositol phosphate phosphatase activity
Child terms with annotated genes: phosphatidylinositol-3,4-bisphosphate phosphatase activity (3); phosphatidylinositol-3,5-bisphosphate phosphatase activity (14); phosphatidylinositol-4,5-bisphosphate phosphatase activity (13)
Aspect: molecular function
Evidence codes: IDA direct assay; IEA electronic annotation; ISO sequence orthology

Genes annotated directly (2):
- Fig4 (FIG4 phosphoinositide 5-phosphatase): enables, IDA PMID:17909536
- Inpp4b (inositol polyphosphate-4-phosphatase type II B): enables, IEA; ISO

Further genes annotated to more specific terms (23):
Pip4p1, Mtm1, Mtmr14, Mtmr1, Mtmr2, Mtmr6, Mtmr3, Inpp5b, Inpp5e, Sacm1l, Ocrl, Inpp5j, Ptprq, Mtmr7, Mtmr4, Plcd1, Synj2, Pip4p2, Inpp4a, Inpp5d, Inpp5k, Synj1, Pten
